Disease: rhinitis
Species: Xenopus tropicalis
Database: Alliance of Genome Resources disease annotations
Description: A upper respiratory infectious disease which involves irritation and inflammation of the mucous membrane of the nose due to viruses, bacteria or irritants. The inflammation results in generation of excessive amounts of mucus leading to runny nose, as well as nasal congestion and post-nasal drip.
Identifier: DOID:4483
Synonyms: nasal catarrh; rhinitides; runny nose
Parent terms: is a nasal cavity disease; is a Inflammation; is a Respiratory Tract Infections
Child terms with annotated genes: allergic rhinitis (89); chronic rhinitis (1)
Evidence codes: IEA electronic annotation

Associated genes (96):
- adam13 (ADAM metallopeptidase domain 13): implicated via orthology, IEA based on ADAM33 (Hsa)
- anxa1 (annexin A1 gene 1): marker via orthology, IEA based on ANXA1 (Hsa)
- anxa1.3 (annexin A1 gene 3): marker via orthology, IEA based on ANXA1 (Hsa)
- bdkrb2 (bradykinin receptor B2): implicated via orthology, IEA based on BDKRB2 (Hsa)
- bdnf (brain-derived neurotrophic factor): implicated via orthology, IEA based on BDNF (Hsa) | marker via orthology, IEA based on Bdnf (Rno)
- c3 (complement C3): marker via orthology, IEA based on C3 (Hsa), C3 (Rno)
- c3ar1 (complement C3a receptor 1): marker via orthology, IEA based on C3AR1 (Hsa)
- c4a (complement C4A (Rodgers blood group)): implicated via orthology, IEA based on C4A (Hsa)
- c5ar1 (complement C5a receptor 1): marker via orthology, IEA based on C5AR1 (Hsa)
- casp1 (caspase 1): marker via orthology, IEA based on CASP1 (Hsa)
- ccl20 (C-C motif chemokine ligand 20): marker via orthology, IEA based on CCL20 (Hsa)
- ccl20.2 (C-C motif chemokine 20 gene 2): marker via orthology, IEA based on CCL20 (Hsa)
- ccl20a (C-C motif chemokine 20): marker via orthology, IEA based on CCL20 (Hsa)
- ccl4 (C-C motif chemokine ligand 4): marker via orthology, IEA based on CCL4 (Hsa)
- ccr2 (chemokine (C-C motif) receptor 2): marker via orthology, IEA based on CCR3 (Hsa), Ccr3 (Rno) | implicated via orthology, IEA based on CCR3 (Hsa); IEA based on CCR2 (Hsa)
- cd14 (CD14 molecule): implicated via orthology, IEA based on CD14 (Hsa)
- cdc42 (cell division cycle 42): marker via orthology, IEA based on CDC42 (Hsa)
- cdhr3 (cadherin related family member 3): implicated via orthology, IEA based on CDHR3 (Hsa)
- crhr1.2 (corticotropin releasing hormone receptor 1, gene 2): marker via orthology, IEA based on CRHR1 (Hsa)
- crlf2 (cytokine receptor like factor 2): marker via orthology, IEA based on CRLF2 (Hsa)
- ctla4 (cytotoxic T-lymphocyte associated protein 4): marker via orthology, IEA based on CTLA4 (Hsa)
- cyp27b1 (cytochrome P450 family 27 subfamily B member 1): marker via orthology, IEA based on CYP27B1 (Hsa)
- cysltr1 (cysteinyl leukotriene receptor 1): marker via orthology, IEA based on CYSLTR1 (Hsa)
- fis1 (fission, mitochondrial 1): marker via orthology, IEA based on Fis1 (Rno)
- glcci1 (glucocorticoid induced 1): implicated via orthology, IEA based on GLCCI1 (Hsa)
- hdc (histidine decarboxylase): marker via orthology, IEA based on Hdc (Rno) | implicated via orthology, IEA based on HDC (Hsa)
- hgf (hepatocyte growth factor): implicated via orthology, IEA based on HGF (Hsa)
- hnmt (histamine N-methyltransferase): implicated via orthology, IEA based on HNMT (Hsa)
- il10 (interleukin 10): marker via orthology, IEA based on IL10 (Hsa)
- il16 (interleukin 16): marker via orthology, IEA based on IL16 (Hsa)
- il18 (interleukin 18 gene 1): marker via orthology, IEA based on IL18 (Hsa)
- il1b (interleukin 1 beta): implicated via orthology, IEA based on IL1B (Hsa) | marker via orthology, IEA based on IL1B (Hsa), Il1b (Rno)
- il22ra1 (interleukin 22 receptor subunit alpha 1): implicated via orthology, IEA based on IL22RA1 (Hsa)
- il4r (interleukin 4 receptor): implicated via orthology, IEA based on IL4R (Hsa)
- il6 (interleukin 6): marker via orthology, IEA based on IL6 (Hsa)
- il9 (interleukin 9): marker via orthology, IEA based on IL9 (Hsa)
- lep (leptin): implicated via orthology, IEA based on LEP (Hsa)
- LOC100485927 (toll-like receptor 2 type-2): implicated via orthology, IEA based on TLR2 (Hsa)
- LOC100491968 (complement C3): marker via orthology, IEA based on C3 (Hsa), C3 (Rno)
- LOC100492134 (complement C3): marker via orthology, IEA based on C3 (Hsa), C3 (Rno)
- LOC100492966 (A.superbus venom factor 1): marker via orthology, IEA based on C3 (Hsa), C3 (Rno)
- LOC100494106 (cytochrome P450 2D20): implicated via orthology, IEA based on CYP2D6 (Hsa)
- LOC100494132 (Fc receptor-like protein 6): marker via orthology, IEA based on FCER1A (Hsa)
- LOC100495359 (cytochrome P450 2D15): implicated via orthology, IEA based on CYP2D6 (Hsa)
- LOC100495518 (cytochrome P450 2D17): implicated via orthology, IEA based on CYP2D6 (Hsa)
- LOC100495962 (toll-like receptor 8): implicated via orthology, IEA based on TLR8 (Hsa)
- LOC100496055 (pulmonary surfactant-associated protein D): implicated via orthology, IEA based on SFTPD (Hsa)
- LOC100496615 (sialic acid-binding lectin): marker via orthology, IEA based on ANG (Hsa)
- LOC100496716 (interleukin-18): marker via orthology, IEA based on IL18 (Hsa)
- LOC100497762 (complement C3): marker via orthology, IEA based on C3 (Hsa), C3 (Rno)
- LOC100497914 (complement C3): marker via orthology, IEA based on C3 (Hsa), C3 (Rno)
- LOC101731511 (cytochrome P450 2D6): implicated via orthology, IEA based on CYP2D6 (Hsa)
- LOC101734099 (complement C3): marker via orthology, IEA based on C3 (Hsa), C3 (Rno)
- LOC105946710 (C-C motif chemokine 4 homolog): marker via orthology, IEA based on CCL4 (Hsa)
- LOC105946938 (interleukin-1 beta-like): implicated via orthology, IEA based on IL1B (Hsa) | marker via orthology, IEA based on IL1B (Hsa), Il1b (Rno)
- LOC105948365 (uncharacterized LOC105948365): implicated via orthology, IEA based on IL4R (Hsa)
- LOC108646250 (complement C3): marker via orthology, IEA based on C3 (Hsa), C3 (Rno)
- LOC108647333 (mucin-2-like): implicated via orthology, IEA based on Muc5ac (Rno) | marker via orthology, IEA based on MUC5AC (Hsa), Muc5ac (Rno)
- LOC116406858 (high affinity immunoglobulin gamma Fc receptor I-like): marker via orthology, IEA based on FCER1A (Hsa)
- LOC116406860 (Fc receptor-like protein 3): marker via orthology, IEA based on FCER1A (Hsa)
- LOC116410450 (cytochrome P450 2D20-like): implicated via orthology, IEA based on CYP2D6 (Hsa)
- ltc4s (leukotriene C4 synthase, gene 1): marker via orthology, IEA based on LTC4S (Hsa)
- ltc4s.2 (leukotriene C4 synthase, gene 2): marker via orthology, IEA based on LTC4S (Hsa)
- mbl2 (mannose binding lectin 2): implicated via orthology, IEA based on MBL2 (Hsa) | marker via orthology, IEA based on MBL2 (Hsa)
- mfn1 (mitofusin 1): marker via orthology, IEA based on Mfn1 (Rno)
- mhc2-daa (major histocompatibility complex, class II, DA alpha): implicated via orthology, IEA based on HLA-DQA1 (Hsa)
- mhc2-dab (major histocompatibility complex, class II, DA beta): implicated via orthology, IEA based on HLA-DQB1 (Hsa)
- mif (macrophage migration inhibitory factor): marker via orthology, IEA based on MIF (Hsa)
- mmp9.2 (matrix metallopeptidase 9 gene 2): marker via orthology, IEA based on MMP9 (Hsa)
- ms4a1 (membrane spanning 4-domains A1): implicated via orthology, IEA based on MS4A2 (Hsa)
- muc5ac (mucin 5AC, oligomeric mucus/gel-forming): marker via orthology, IEA based on MUC5AC (Hsa), Muc5ac (Rno) | implicated via orthology, IEA based on Muc5ac (Rno)
- ngf (nerve growth factor): marker via orthology, IEA based on NGF (Hsa)
- ngfr (nerve growth factor receptor): marker via orthology, IEA based on NGFR (Hsa)
- nod1 (nucleotide binding oligomerization domain containing 1): marker via orthology, IEA based on NOD1 (Hsa)
- nos2 (nitric oxide synthase 2): marker via orthology, IEA based on NOS2 (Hsa)
- ntrk1 (neurotrophic receptor tyrosine kinase 1): marker via orthology, IEA based on NTRK1 (Hsa)
- opa1 (optic atrophy 1 (autosomal dominant)): marker via orthology, IEA based on Opa1 (Rno)
- pcdh1 (protocadherin 1): marker via orthology, IEA based on PCDH1 (Hsa)
- prkra (protein activator of interferon induced protein kinase EIF2AK2): marker via orthology, IEA based on PRKRA (Hsa)
- rora (RAR related orphan receptor A): marker via orthology, IEA based on RORA (Hsa)
- serpine1 (serpin peptidase inhibitor, clade E (nexin, plasminogen activator inhibitor type 1), member 1): marker via orthology, IEA based on SERPINE1 (Hsa) | implicated via orthology, IEA based on SERPINE1 (Hsa)
- tap1 (transporter 1, ATP-binding cassette, sub-family B (MDR/TAP)): implicated via orthology, IEA based on TAP1 (Hsa)
- tgfb1 (transforming growth factor beta 1): marker via orthology, IEA based on TGFB1 (Hsa)
- tlr1 (toll-like receptor 1): implicated via orthology, IEA based on TLR6 (Hsa)
- tlr2 (toll like receptor 2): implicated via orthology, IEA based on TLR2 (Hsa)
- tlr3 (toll like receptor 3): marker via orthology, IEA based on TLR3 (Hsa)
- tlr6 (toll like receptor 6): implicated via orthology, IEA based on TLR6 (Hsa)
- tlr7 (toll like receptor 7): implicated via orthology, IEA based on TLR7 (Hsa)
- tlr8 (toll like receptor 8): implicated via orthology, IEA based on TLR8 (Hsa)
- tnf (tumor necrosis factor): implicated via orthology, IEA based on TNF (Hsa) | marker via orthology, IEA based on TNF (Hsa), Tnf (Rno)
- vegfa (vascular endothelial growth factor A): marker via orthology, IEA based on VEGFA (Hsa)
- vegfb (vascular endothelial growth factor B): marker via orthology, IEA based on VEGFA (Hsa)
- XB5769266 (uncharacterized XB5769266): implicated via orthology, IEA based on CYP2D6 (Hsa)
- XB5802829 (amphinase-4-like): marker via orthology, IEA based on ANG (Hsa)
- XB5889249 (provisional ortholog of toll like receptor 1): implicated via orthology, IEA based on TLR6 (Hsa)
- XB5952892 (uncharacterized XB5952892): implicated via orthology, IEA based on SFTPD (Hsa)

Further genes annotated to more specific terms (58):
ace, adipoq, alox5, alox5ap, apoa4, bcl2, cat, cat.2, cat.3, ccl5, cd40, cd40lg, cd86, clec16a, ctsg, cxcr2, dnah5, edn1, egr1, emsy, ercc1, f2, f2rl1, fga, gsto2,
hmox1, ifng, il12rb1, il13ra2, il1r1, irak4, itgb2, kdr, LOC100490385, LOC100494743, LOC100494903, LOC101730710, lpp, mhc1-uaa, mhc1-uca, mmp2, muc1, nos3, npsr1, nr3c1, pon2, pparg, prkg1, ptgs1, rnase4,
tacr1, tbxa2r, tlr9, tnc, tns1, wdr36, XB5763442, xpc
